Organism: Rattus norvegicus
Source: Alliance of Genome Resources disease annotations
Evidence codes: IEA electronic annotation

Associated genes (1):
- Fanca: implicated via orthology, IEA based on FANCA (Hsa), Fanca (Mmu)

Disease: Fanconi anemia complementation group A
A Fanconi anemia that has material basis in homozygous or compound heterozygous mutation in the FANCA gene on chromosome 16q24.
Identifier: DOID:0111095
Synonyms: FANCA; FANCA-RELATED CONDITION; FANCONI ANEMIA, GROUP A
Parent terms: is a autosomal recessive disease; is a Fanconi anemia
